# PMC11295044-pnas.2403331121.sapp.pdf-134-SRCAP_SRCAP

Organism: Homo sapiens
Source: Harmonizome dataset Rummagene Transcription Factor Associations 2026
Set type: transcription factor
Association: gene-transcription factor associations from automated text-mining of biomedical literature
Measurement: association by text-mining

Genes (38):
- ABHD12 (abhydrolase domain containing 12, lysophospholipase)
- ABHD13 (abhydrolase domain containing 13)
- ACBD3 (acyl-CoA binding domain containing 3)
- ADH5 (alcohol dehydrogenase 5 (class III), chi polypeptide)
- AGO2 (argonaute RISC catalytic component 2)
- AIDA (axin interactor, dorsalization associated)
- ARL2BP (ARF like GTPase 2 binding protein)
- ATP2B4 (ATPase plasma membrane Ca2+ transporting 4)
- ATRX (ATRX chromatin remodeler)
- C3orf38 (chromosome 3 open reading frame 38)
- CAMSAP2 (calmodulin regulated spectrin associated protein family member 2)
- CAPN10 (calpain 10)
- CLINT1 (clathrin interactor 1)
- CNOT4 (CCR4-NOT transcription complex subunit 4)
- COG6 (component of oligomeric golgi complex 6)
- COL4A5 (collagen type IV alpha 5 chain)
- COL7A1 (collagen type VII alpha 1 chain)
- DMXL2 (Dmx like 2)
- DRAM2 (DNA damage regulated autophagy modulator 2)
- KIAA0319L (KIAA0319 like)
- LAMC1 (laminin subunit gamma 1)
- MAU2 (MAU2 sister chromatid cohesion factor)
- MBIP (MAP3K12 binding inhibitory protein 1)
- MICU2 (mitochondrial calcium uptake 2)
- MTX2 (metaxin 2)
- MYRF (myelin regulatory factor)
- NCOA5 (nuclear receptor coactivator 5)
- PICK1 (protein interacting with PRKCA 1)
- PRCC (proline rich mitotic checkpoint control factor)
- RMND5A (required for meiotic nuclear division 5 homolog A)
- RPS27L (ribosomal protein S27 like)
- SIRAL2 (SIR2 antiphage like 2)
- SLC25A44 (solute carrier family 25 member 44)
- SNAPC3 (small nuclear RNA activating complex polypeptide 3)
- SOCS6 (suppressor of cytokine signaling 6)
- TDG (thymine DNA glycosylase)
- UNC50 (unc-50 inner nuclear membrane RNA binding protein)
- VPS26A (VPS26 retromer complex component A)

Study: PMC11295044
